Disease: dilated cardiomyopathy 1NN
Species: Rattus norvegicus
Database: Rat Genome Database disease ontology annotations
Description: A dilated cardiomyopathy that has material basis in mutation in the RAF1 gene on chromosome 3p25.
Identifier: DOID:0110432
Synonyms: CMD1NN
Parent terms: is a autosomal dominant disease; is a dilated cardiomyopathy
Evidence codes: ISO sequence orthology

Genes annotated directly (2):
- Raf1 (Raf-1 proto-oncogene, serine/threonine kinase): ISO from OMIM; ISO from ClinVar PMID:17576681
- Colgalt1 (collagen beta(1-O)galactosyltransferase 1): ISO from ClinVar PMID:25741868
